Organism: Homo sapiens
Source: TransmiR v3, literature

Activated microRNAs (1):
- hsa-mir-7-1: U937, ChIP; PMID 36629882

Repressed microRNAs (1):
- hsa-mir-423: Caski-1;786-O, ChIP, Luciferase reporter assay; PMID 32583425

Transcription factor: CTBP1 (C-terminal binding protein 1)
